hsa-miR-34b-5p
Homo sapiens, ENCORI (starBase), predicted sites supported by Argonaute CLIP-seq

Targets (1260):
HNF4A, MTHFD2, ERI1, AC015813.2, VMA12, CCL22, SLC25A37, SWAP70, GTF3C4, MIDEAS, SAPCD2, C1QTNF6, HOXC8, PPP6R3, BRD4, ZSWIM8, TSPYL1, ERCC4, SMARCAD1, SURF6, TMEM127, ZFTA, EPB41, SMOX, RCN3,
NUMB, METTL16, CLEC16A, ZNRF3, FAM217B, BROX, MPZL3, PIP5K1A, SLC17A5, JPH4, AGTRAP, PRPF8, DRP2, SCAMP5, CRAMP1, PLEKHA1, PPP1CC, RAB22A, HNRNPC, PPIG, NAA40, ZMYM3, GRAMD2A, TET2, MAN2A2,
BLM, RAB36, HS2ST1, IPO4, LANCL1, CYRIB, NCOA7, PIKFYVE, SYVN1, TNFSF4, PLP1, SLC45A3, TSPYL4, TMCC1, ARHGAP1, PIGQ, ABCD3, MAP3K9, EIF4G1, SLC46A3, ARSB, ARID1B, MTX3, POLD3, PAPSS2,
ARPC4, JAG1, FOXRED2, CTDSP1, TMTC3, NFIB, KIF22, RMP64, ATP11C, TNIK, ALDH7A1, KNOP1, MMACHC, SCN2B, VPS4A, ZNF652, CREB1, SUDS3, USP14, APH1A, PTGFRN, EZH2, SERPINB2, NISCH, FAM120AOS,
FLOT2, PROX1, NR6A1, SNX13, SFT2D3, PTPRE, TRIB2, FERMT1, PKNOX1, BLOC1S5, ZMPSTE24, ZFR, ZER1, CCNT1, SSR3, DAAM2, ZMAT3, THEM6, RNF169, RAB6B, CSK, PROM2, MAGEA2, ANKRD40, APEX2,
PCTP, IQSEC1, SGCB, TMEM80, TIMM10B, IQGAP1, SENP1, TMED2, SARNP, CCN5, FSTL1, FAM169A, RNF216, STRN3, APOB, PFKFB3, SSR1, ARPP19, LCP1, XRCC6, NKTR, PTTG1IP, NOC3L, SIGMAR1, CRTC3,
WWTR1, ZHX3, RHOG, PGRMC2, TMCC3, ST8SIA2, WBP1L, RAP1GAP2, DCUN1D3, SLC25A44, IMPDH1, TRIM13, C1orf198, SYNCRIP, SEPTIN4, SYNRG, PALM2AKAP2, MON2, JAK3, SH3BGRL2, MOSPD1, CNIH4, KANSL2, ZBTB7B, INCENP,
IDH1, ZMYND11, KIF18B, YY1AP1, FSTL3, SETD5, GAPVD1, SRL, NUCKS1, ATP6V0E1, MTMR9, DENND4C, FGFR1, GNS, DNAJC13, UPRT, MTSS2, USP46, ITSN1, ERC1, EFCAB14, FOXP4, ADAM23, ZBTB46, OPA1,
PLPP3, IRS4, LGR4, NIPA2, CHRAC1, CNTNAP1, VTI1B, ZFX, ALPK3, RBM3, CTSB, HMG20A, FGFRL1, FLVCR1, PSME3IP1, DLG1, STRAP, MAGI1, PDE4B, INTS10, ATM, PEAK1, KTN1, HYCC2, AL031708.1,
CSNK1G1, STAT5B, TCF4, DIP2B, MORN4, HOMER2, LPCAT1, ADGRE5, SPA17, NAA30, ZNF320, IGFBP1, TAF3, TEAD1, MET, SIK2, ZNF831, STIM1, ADAM22, QKI, POMT2, PRMT2IP, GCN1, STK4, CALCRL,
YKT6, SHCBP1, KCNRG, HELZ, USF3, RAB5B, SYT5, ARID2, PGAP1, SLC12A5, WIPF2, AKAP13, RHBDD1, RBFOX2, PCGF2, LRRC41, NHLRC2, SAR1B, H1-0, TAB1, EDNRA, TRAPPC6B, SOX4, LNPK, NBN,
SLC35D1, TMED4, UHMK1, KIF5A, TMEM41A, NFKBIA, DBNDD1, BAIAP2L1, TPP1, EMB, FOXP1, ARL8B, ZNF587, NDUFB5, PHF8, LITAF, FAR2, TXLNA, RPS6KB1, FGD1, NUFIP2, MOV10, WDR26, ATP1B3, RANBP10,
LARP6, AHNAK, SACM1L, MIER2, RNF115, MTDH, MED19, ZNF609, MIEF1, RPS10-NUDT3, NTN1, KLHDC8B, SULF2, RNFT2, LARP1, AMFR, TAF4B, MYCN, EVI5L, PIK3C2A, M6PR, USP3, TP53BP2, SLC2A8, PACS2,
DDX21, FZD3, PGAM1, CCND2, DPP8, ZNF672, CDC50B, POU2F1, ERO1A, SAMD4A, COPS7B, AASDHPPT, SNAPC3, ARGLU1, CRK, CCNG1, PARD6B, MYH9, AFF4, MAT2A, CENPX, MPEG1, CDK14, RPL7, DESI1,
COX18, CEP350, ZNF800, NFIX, NUP155, OCRL, HS3ST3B1, TMEM109, ANKRD11, NCOA4, PPM1L, RNF122, RNF8, USP40, SORT1, MDM2, SREBF2, G3BP2, ELAVL1, MAP3K2, BCL2L11, STK40, WDFY3, ATP13A3, NDUFA10,
SDAD1, TPBG, AP003108.2, RUBCN, STX6, PURB, APOBEC3F, NUP153, RELT, NHSL1, PHLPP2, TNRC6A, BCL9L, RPS23, SACS, TUB, NETO2, TNFAIP2, SPTLC2, ASAP2, YWHAH, CENPB, AP3M1, STK38L, NAV3,
SQSTM1, SMAD4, DNAJB12, TBC1D5, MARCHF6, TRAM2, LYNX1-SLURP2, KHDRBS1, SOX9, NSD1, CBX2, SSNA1, TRIM2, HSPG2, RBM26, GON4L, XBP1, FANCD2, PAK1, ZNF664, DENND10, FSD1L, MATCAP2, ACER3, PI4K2A,
ATF6, MTCL1, POLR2G, SLK, MAP4K4, AK3, SIKE1, SPEN, TPM3, GJC1, NSFL1C, RASGRP3, ZNF148, SLC39A9, SNX17, SDC1, ITCH, ARRDC3, VAMP2, KDM5B, RHOU, GHDC, LSM11, FBXO2, HPCAL1,
C2orf72, PXDN, ILRUN, TFRC, TMEM214, PYGB, COX7A2L, SUPT4H1, JPT2, STEAP2, EIF1AD, MAPK10, DAB2IP, CHP1, USP7, SLC30A4, MCCC2, ARIH2, KDSR, FAM111B, MACF1, SNIP1, TLK1, ARPC1A, GNPTAB,
GAS1, SOS2, FTO, ZMAT2, FBXO31, NUP50, AGPAT4, DCAF7, JMJD4, FKBP1B, PCF11, RETREG2, VCL, SLC25A36, ATXN7L3, SEMA3A, MYCBP2, KCTD12, MGAT4A, FDFT1, ERLIN1, RPL7L1, AC244197.3, ZFAND5, PRTG,
ZC3H7A, RAB11FIP2, MYO1C, URM1, CD276, RTL10, DIAPH1, CABLES2, WIPF1, PABPC4L, OSMR, BMPR2, STC1, CGGBP1, CAPZA1, ENPP1, PUM1, ZHX2, TOR1A, HAS3, SMC1A, FAT3, ANKRD10, EHD3, LPCAT3,
NUDT16L1, STRN, PHLDB1, GRB10, CAVIN2, PTAR1, CREG1, NDST1, ATAD2, TCF3, PPP6R2, TBC1D2B, GALNT2, ERF, DDB1, SLC43A2, NSD3, DCTN2, TMX3, BTG2, DDX50, CALCOCO2, SPTBN2, STING1, HSPB6,
PCBP4, ATXN7L3B, NAA60, SIK3, KIF3B, IKZF2, SUCO, ST8SIA3, ATL2, SNX12, SULT4A1, CYTH1, UBE2W, SH3PXD2B, NRN1, LASP1, GOLM2, SACK1H, ADAT1, UBA1, CASC3, DBNL, CBL, CPEB3, SDHAF2,
SLC45A4, NBR1, UGGT1, FNDC3B, TESK1, ATXN1, IRF2BPL, ZC3H15, BBX, ARHGAP35, IGFBP3, KANSL3, ATG13, BAX, LYPD3, NF2, MMD, KIF1B, GRPEL2, TEP1, AC027796.3, RPS6KA3, PAPOLA, GMEB2, SLC30A6,
LUC7L2, ATMIN, TIMP3, OAS2, PNPLA8, CTDSPL2, E2F2, SSH2, LTBR, PDLIM7, SRGAP3, ARK2N, DNM1L, KDM2A, NCS1, CNST, ADD2, ARID4B, PTCD3, IL17RD, GSK3B, ARHGEF28, NMT1, ZNF562, GINS4,
ALDH6A1, E2F5, PLBD2, ATP6V0A1, H6PD, NOLC1, YLPM1, YWHAZ, DNAJB1, FAM222B, EP300, CLCC1, MTPN, DTL, PRKAR1A, PREPL, HK1, TBC1D9B, VPS33A, CMTM4, GUCD1, ARB2A, ZBTB34, GRHPR, FAM234A,
DSP, PPP1R12A, HMGN4, NKX3-1, KPNA1, SLC35F6, CNOT4, SELENON, ARF5, ELMOD1, NTPCR, SPARC, UBN2, SMAD2, ITGB3, ELAVL2, MTMR1, PDS5A, SRGAP1, FBXO42, TENT5A, WSB2, THSD4, DAGLA, PIM1,
PRLR, PHF6, SLC25A13, NT5C2, DDX17, PTP4A2, BCL2L2, ATPAF1, MDM4, LYNX1, ADAMTS9, SUN1, FAM171A1, TSPYL5, CRTAP, ZNF200, ANTXR2, INPP5B, XPO5, FNBP1L, LIN7A, AC004687.2, HOXC11, TMSB4X, CREB3L2,
UNG, NEDD4, UNC13B, EYA3, TTC38, DCTN3, CLASP1, YWHAB, TBC1D12, MAP1A, VPS26A, SOCS3, CRTC2, BLOC1S3, ADGRG1, FKBP1A, NOL4L, BRPF1, CLDN12, LSAMP, SYNPO, OSBPL8, PISD, CRKL, ZNF592,
EPB41L5, NIBAN2, ANXA5, WDTC1, IRGQ, WASHC5, GIT2, MEF2D, CNOT6, MLEC, CKMT2, ARL5B, TBC1D16, SLC9A1, IGFBP4, SLC30A9, VTI1A, SLC29A1, SRRM4, RERE, GOLT1B, ANTXR1, IGSF3, PRKAB2, TM4SF1,
MGAT1, IFNAR2, HLF, B3GAT3, RLIM, CREB5, GLG1, ANKIB1, CLOCK, ZZZ3, STK35, API5, ST6GAL1, UBIAD1, PABIR2, WWP2, CDK12, SCAMP2, TAB2, OSBPL9, NDRG1, MAK16, ENTPD1, SPPL3, SLC30A7,
ARHGAP32, RBM12B, ZNF445, GCC1, CAMSAP2, ARMH3, PDE7A, SEMA6A, XRN1, ERBIN, FEM1B, PLXNA3, ZSCAN2, TPD52L2, GOSR1, KMT2C, TMEM201, CASP7, TRNP1, DPF2, RAPGEF2, CDKN2A, ERCC6, CPA4, FEM1A,
BIRC5, CCDC97, MOB1B, TAGAP, WASL, SLC11A2, KIF1C, ZBTB38, MTCL2, APLN, ANGEL1, STARD4, PALLD, NBL1, PGAP4, S100B, MSANTD3-TMEFF1, ZBTB42, ETF1, PLD1, WDR35, ATP6V0B, AP000295.1, B4GALT2, CELF1,
HECA, HP1BP3, KLHL26, TMEM167A, TUFT1, PSD3, VPS41, STIL, CNTN2, VAMP3, POLE3, MESP1, WASF1, LYSMD3, PANK3, LIPH, GNAL, REV3L, TARBP2, NCOA6, NAV1, ADORA2B, TNKS, LYRM7, QSOX1,
CRY2, AMOTL2, NFE2L1, GALNT10, SFMBT2, ZNF280B, ABCC5, RGS5, CS, FAM53B, VPS72, SKIDA1, TRIP12, UQCR11, SYT1, LSS, KLHL3, MSN, KRAS, NUP58, AHCYL2, C8orf33, EDIL3, PLEKHG5, EPS15,
S100PBP, IFNLR1, TERF1, PMEPA1, TMEM170A, PDXK, CKAP2, SGO1, RIT1, PGM2L1, SLC36A1, DDN, RRAS2, ERBB2, ECHDC3, EHD4, NEXMIF, CXXC4, CDK16, QARS1, RHOA, MARCHF8, ZNF561, CD47, VAT1,
FRK, YTHDF1, IBA57, DHTKD1, MYOF, RETREG3, AKTIP, INTS3, XPO1, C1orf159, ELK1, DNAJC4, MYADM, MED13, AR, DNAJC5, AMMECR1, ZNF24, DYNC1H1, STX2, UBE2Q1, MFSD2B, TRABD2A, MCUR1, TGFBI,
TMT1A, ZNF618, EDEM1, TMEM181, GPD2, NDC1, PLXNA2, NECTIN1, MARCKSL1, PIP4K2A, RHBDF2, SOCS5, NOTCH2, TTPAL, EIF2AK1, SYNGR1, HOXB8, ZNF783, G3BP1, FBXO45, MAP3K7, GFRA1, COL12A1, BPNT2, DDA1,
MAFG, SLC25A23, POM121, RBM23, SRSF1, AC023055.1, TRIAP1, CD48, MMP2, AC004922.1, SCN4A, GOLIM4, GRB2, MMS19, SIRPA, STMN2, HNRNPUL1, PNPO, ARCN1, FAF1, C6orf120, TMEFF1, SCN2A, SHPK, ERP29,
BAK1, CEP55, ASAP1, AXL, SON, HEATR1, KLF9, UBR1, ARID1A, NAA50, SORL1, TFDP2, RAB31, CTNND2, DSEL, C6orf89, MINK1, DHX40, LPIN1, FMC1-LUC7L2, THAP5, TBC1D13, P3H2, LRRC58, RAPGEF5,
NUP98, ZKSCAN5, LIFR, DPAGT1, LMAN1, STK39, ATP10D, JARID2, ASB13, CELSR3, LONRF2, CERS2, RPS6KA4, HSD17B10, CHST12, EPG5, TMEM33, ATG12, TCTA, GATAD2B, MAPKAPK3, CBFA2T3, ZDHHC22, HELLS, DOCK5,
LYSMD1, TNS1, CBX6, DUS4L-BCAP29, VEGFA, TGFBR2, SUV39H1, VHL, POLE, NOTCH1, EIF4EBP2, BHLHE41, TET3, ARPC5, RAB3C, ERCC3, CDK6, CBX5, ADNP, KPNA6, TRIM25, WNK2, ANKRD52, BABAM2, ADAMTS4,
CEMIP, MLST8, DCUN1D4, XIAP, FAM53C, SLC39A14, LUC7L3, FZD5, VANGL1, ZNF512B, TM9SF2, DKK1, NCAPD3, MOBP, HGSNAT, RAD9A, MAP3K3, PIK3R3, LIMD1, BBIP1, TAOK1, ZBTB10, BET1L, TENT4B, RBM15B,
TOB2, CYS1, JAM3, DVL3, RALA, MAP4, NPR3, LNPEP, SDHC, SNX1, CELF2, ZNF516, ETS1, RDH5, CAPNS1, ANKRD50, CDC25A, MAVS, ANKRD12, CTDSPL, SLC9A8, ADAR, ZMYM6, RTL6, ZNF207,
TRIM21, SESN1, RCOR1, EPM2AIP1, PTPN4, TGFBR1, CDK4, TRIM35, FAM131B, MIS12, FAM219A, AC009779.3, SPAST, EPHA4, ATP5MJ, GCLM, PDCD10, NFAT5, RNF4, PTTG1, PRKACA, EMP2, ERLIN2, LIX1L, EXOC7,
MDK, INPP4A, SMAD7, NUDT3, BORCS8, PTPRG, PCGF3, RBPJ, ARNT2, PIDD1, EIF2AK2, ZCCHC3, ETV5, RBBP4, LUZP1, ZNF277, GATA3, GFOD1, APPL1, RMI2, KIAA1549L, TBX2, SP1, ITPRID2, PPP4R2,
NPLOC4, NCDN, AC114490.1, TMED8, ATP1B2, MRPL35, ULK1, KATNAL1, BEND7, XPC, ORC5, PCDH9, ADCY6, EEIG1, MAGEA2B, NEDD4L, SUMO3, NREP, MPHOSPH8, HCFC1, MLLT3, GTF3C2, AP1G1, TSPAN18, ARL10,
POLR1A, PPP1R15B, FRRS1, CNOT9, SLC4A7, CALD1, SCAP, CHDH, USP31, ALAD, PACS1, IDS, ATP6V0A2, TRIM33, CAPRIN2, KICS2, DAAM1, GATAD2A, RNF19A, KIAA0513, RICTOR, RGS4, KIF3C, GPX3, MUL1,
NPTX1, HACD2, CDK19, MYC, UBL3, ANK2, MECP2, NF1, MCM2, THBS1, PER2, MARCKS, PTCD1, LRP6, SPOCK2, SVIL, SLC19A2, CACFD1, TRPS1, MARVELD2, AIF1L, KIF1A, TNPO1, TTN, TUSC3,
ASH2L, CYB561A3, RNF41, AGO1, SRC, FBN1, PHF19, CSRP1, CAV1, RBBP5, EOGT, CTDSP2, GRPEL1, TBC1D14, PCNX1, GAN, PCNX3, OSBP, PHTF2, MED21, RAB11FIP3, ZNF384, NCEH1, WTIP, HMBOX1,
PDGFRA, PARP12, DUSP3, CAP1, MIMS1, AMER1, WASF2, NHERF1, SMARCD1, NDUFB4
